# PMC9333475-medi-101-e29544-s001.xlsx-Sheet1-HCK HCK

Organism: Homo sapiens
Source: Enrichr library Rummagene kinases
Set type: gene sets mined from supplementary tables of open-access papers
Resource: https://rummagene.com/

Genes (25):
AIF1, C1QA, C1QB, CCR1, CD163, DOCK2, FCER1G, HCK, IFI30, ITGB2, LAIR1, LAIR2, LAPTM5, LST1, MNDA, MS4A4A, MS4A4E, MS4A6A, MS4A6E, PYHIN1, RNASE6, SLC7A7, SLCO2B1, TFEC, TYROBP

Study: PMC9333475
